Organism: Homo sapiens
Source: miEAA, GO Annotations indirect mature

microRNAs (225):
hsa-miR-6850-3p, hsa-miR-3151-3p, hsa-miR-6801-3p, hsa-miR-6849-3p, hsa-miR-525-5p, hsa-miR-569, hsa-miR-3960, hsa-miR-4691-5p, hsa-miR-5699-5p, hsa-miR-711, hsa-miR-1909-5p, hsa-miR-509-3p, hsa-miR-6742-3p, hsa-miR-25-5p, hsa-miR-26a-5p, hsa-miR-6512-3p, hsa-miR-4797-5p, hsa-miR-132-3p, hsa-miR-222-3p, hsa-miR-6778-3p, hsa-miR-519e-3p, hsa-miR-186-5p, hsa-miR-6750-3p, hsa-miR-30b-5p, hsa-miR-658,
hsa-miR-3672, hsa-miR-181a-5p, hsa-miR-205-5p, hsa-miR-744-5p, hsa-miR-7108-3p, hsa-miR-515-3p, hsa-miR-3928-3p, hsa-miR-4707-3p, hsa-miR-4455, hsa-miR-20a-3p, hsa-miR-92a-3p, hsa-miR-4775, hsa-miR-6736-3p, hsa-miR-615-3p, hsa-miR-324-3p, hsa-miR-5692a, hsa-miR-675-5p, hsa-miR-6854-5p, hsa-miR-1304-3p, hsa-miR-193a-3p, hsa-miR-7974, hsa-miR-4707-5p, hsa-miR-665, hsa-miR-6165, hsa-miR-6749-3p,
hsa-miR-4503, hsa-miR-6890-3p, hsa-miR-95-5p, hsa-miR-6787-3p, hsa-let-7a-2-3p, hsa-miR-4760-3p, hsa-miR-6499-3p, hsa-miR-485-5p, hsa-miR-642b-3p, hsa-miR-6894-3p, hsa-miR-3192-3p, hsa-miR-4272, hsa-miR-8072, hsa-miR-5009-5p, hsa-miR-6499-5p, hsa-miR-143-5p, hsa-miR-1269b, hsa-miR-6752-3p, hsa-miR-4695-3p, hsa-miR-181d-5p, hsa-miR-544b, hsa-miR-1200, hsa-miR-5007-5p, hsa-miR-24-3p, hsa-miR-4465,
hsa-miR-23a-5p, hsa-miR-4673, hsa-miR-4264, hsa-miR-3177-5p, hsa-miR-6789-3p, hsa-miR-4758-3p, hsa-miR-302f, hsa-miR-3915, hsa-miR-4763-5p, hsa-miR-4524a-3p, hsa-miR-6805-3p, hsa-miR-642a-3p, hsa-miR-6864-3p, hsa-miR-181c-5p, hsa-miR-4529-3p, hsa-miR-6720-5p, hsa-miR-1343-3p, hsa-miR-8055, hsa-miR-924, hsa-miR-1306-5p, hsa-miR-4632-3p, hsa-miR-5691, hsa-miR-877-3p, hsa-miR-27a-3p, hsa-miR-4762-3p,
hsa-miR-8086, hsa-miR-6875-3p, hsa-miR-498-5p, hsa-miR-192-5p, hsa-miR-4285, hsa-miR-6738-3p, hsa-miR-30e-5p, hsa-miR-544a, hsa-let-7e-3p, hsa-miR-4325, hsa-miR-219b-3p, hsa-miR-15b-5p, hsa-miR-4727-5p, hsa-miR-6744-3p, hsa-miR-1226-3p, hsa-miR-6852-5p, hsa-miR-4766-5p, hsa-miR-4793-3p, hsa-miR-514a-3p, hsa-miR-193b-3p, hsa-miR-100-5p, hsa-let-7g-3p, hsa-miR-141-5p, hsa-miR-4466, hsa-miR-212-5p,
hsa-miR-19b-3p, hsa-miR-4726-3p, hsa-miR-6741-3p, hsa-miR-23b-5p, hsa-miR-3667-3p, hsa-miR-5587-3p, hsa-miR-4786-5p, hsa-miR-7113-3p, hsa-miR-27b-3p, hsa-miR-4778-3p, hsa-miR-939-3p, hsa-miR-759, hsa-miR-6734-3p, hsa-miR-3189-5p, hsa-miR-203a-3p, hsa-miR-4722-5p, hsa-miR-6507-5p, hsa-miR-6792-5p, hsa-miR-30c-5p, hsa-miR-4645-5p, hsa-miR-6884-5p, hsa-miR-676-5p, hsa-miR-4695-5p, hsa-let-7b-5p, hsa-miR-4284,
hsa-miR-16-5p, hsa-miR-1269a, hsa-miR-8057, hsa-miR-1470, hsa-miR-935, hsa-miR-1297, hsa-miR-129-5p, hsa-miR-514b-3p, hsa-miR-3130-3p, hsa-miR-149-5p, hsa-miR-5571-3p, hsa-miR-7977, hsa-miR-4535, hsa-miR-340-5p, hsa-miR-6836-3p, hsa-miR-331-5p, hsa-miR-4324, hsa-miR-1292-3p, hsa-miR-766-3p, hsa-miR-373-3p, hsa-miR-660-3p, hsa-miR-4667-3p, hsa-miR-642a-5p, hsa-miR-3180-5p, hsa-miR-520a-5p,
hsa-miR-4448, hsa-miR-4797-3p, hsa-miR-6077, hsa-miR-488-3p, hsa-miR-335-5p, hsa-miR-135b-5p, hsa-miR-6791-3p, hsa-miR-3178, hsa-miR-19a-3p, hsa-miR-6792-3p, hsa-miR-215-5p, hsa-miR-1-3p, hsa-miR-5001-3p, hsa-miR-6783-3p, hsa-miR-600, hsa-miR-3682-5p, hsa-miR-8058, hsa-miR-1913, hsa-miR-26b-5p, hsa-miR-4776-5p, hsa-miR-4768-3p, hsa-miR-671-3p, hsa-miR-4504, hsa-miR-1911-3p, hsa-miR-375-3p,
hsa-miR-18a-3p, hsa-miR-6829-3p, hsa-miR-4742-5p, hsa-miR-218-5p, hsa-miR-6515-3p, hsa-miR-7151-3p, hsa-miR-4757-5p, hsa-miR-5089-3p, hsa-miR-4772-3p, hsa-miR-30a-5p, hsa-miR-769-3p, hsa-miR-135a-5p, hsa-miR-181b-5p, hsa-miR-6810-3p, hsa-miR-1322, hsa-miR-155-5p, hsa-miR-542-3p, hsa-miR-4783-3p, hsa-miR-33b-3p, hsa-miR-6793-3p, hsa-miR-6840-3p, hsa-miR-6763-3p, hsa-miR-552-3p, hsa-miR-4678, hsa-miR-30d-5p

microRNA set: phospholipid biosynthetic process (GO:0008654)
